Cell type: Megakaryocyte-erythroid progenitor, Undefined
Species: Homo sapiens
Database: CellMarker 2.0
Cell Ontology: CL:0000050
Tissue: Undefined
Condition: normal

Marker genes (7):
- CD34 (CD34 molecule): company (PMID )
- CD38 (CD38 molecule): company (PMID )
- CD45RA: company (PMID )
- CD7 (CD7 molecule): company (PMID )
- FLT3 (fms related receptor tyrosine kinase 3): reported as CD135; company (PMID )
- IL3R-alpha: company (PMID )
- MME (membrane metalloendopeptidase): reported as CD10; company (PMID )
